# HS343T BREAST

Organism: Homo sapiens
Source: Enrichr library Cancer Cell Line Encyclopedia
Set type: genes highly expressed in a cancer cell line relative to other lines
Resource: https://portals.broadinstitute.org/ccle/home

Genes (110):
- DSEL (dermatan sulfate epimerase like)
- CEMIP (cell migration inducing hyaluronidase 1)
- DOK5 (docking protein 5)
- CLDN11 (claudin 11)
- MMP3 (matrix metallopeptidase 3)
- ARSB (arylsulfatase B)
- LOC100507165
- ADAM12 (ADAM metallopeptidase domain 12)
- FAP (fibroblast activation protein alpha)
- ITGBL1 (integrin subunit beta like 1)
- EPG5 (ectopic P-granules 5 autophagy tethering factor)
- ADAMTS2 (ADAM metallopeptidase with thrombospondin type 1 motif 2)
- COL15A1 (collagen type XV alpha 1 chain)
- WNK4 (WNK lysine deficient protein kinase 4)
- SULF1 (sulfatase 1)
- SPON2 (spondin 2)
- SLC8A1 (solute carrier family 8 member A1)
- MFAP5 (microfibril associated protein 5)
- MRGPRF (MAS related GPR family member F)
- CCDC89 (coiled-coil domain containing 89)
- CCDC85A (coiled-coil domain containing 85A)
- THY1 (Thy-1 cell surface antigen)
- HOXC8 (homeobox C8)
- GREM1 (gremlin 1, DAN family BMP antagonist)
- ESM1 (endothelial cell specific molecule 1)
- FNDC1 (fibronectin type III domain containing 1)
- KCNK2 (potassium two pore domain channel subfamily K member 2)
- PLD5 (phospholipase D family member 5)
- TMEM204 (transmembrane protein 204)
- MXRA8 (matrix remodeling associated 8)
- SYNPO2 (synaptopodin 2)
- CPXM2 (carboxypeptidase X, M14 family member 2)
- ELN (elastin)
- KCNJ8 (potassium inwardly rectifying channel subfamily J member 8)
- ISLR (immunoglobulin superfamily containing leucine rich repeat)
- LOC255480
- P4HA3 (prolyl 4-hydroxylase subunit alpha 3)
- EPHA5 (EPH receptor A5)
- ARHGAP20 (Rho GTPase activating protein 20)
- C11orf87 (chromosome 11 open reading frame 87)
- PRKG1 (protein kinase cGMP-dependent 1)
- MEDAG (mesenteric estrogen dependent adipogenesis)
- FBLN5 (fibulin 5)
- POSTN (periostin)
- LACC1 (laccase domain multifunctional purine nucleosidase 1)
- OLFML3 (olfactomedin like 3)
- CDH6 (cadherin 6)
- NEFM (neurofilament medium chain)
- SMIM43 (small integral membrane protein 43)
- PDGFRA (platelet derived growth factor receptor alpha)
- PDCD1LG2 (programmed cell death 1 ligand 2)
- FGL2 (fibrinogen like 2)
- DCN (decorin)
- MASP1 (MBL associated serine protease 1)
- SSTR1 (somatostatin receptor 1)
- XYLT1 (xylosyltransferase 1)
- COX7A1 (cytochrome c oxidase subunit 7A1)
- BDKRB1 (bradykinin receptor B1)
- FGF5 (fibroblast growth factor 5)
- VSTM4 (V-set and transmembrane domain containing 4)
- PSG5 (pregnancy specific beta-1-glycoprotein 5)
- DCLK2 (doublecortin like kinase 2)
- WNT2 (Wnt family member 2)
- HAPLN1 (hyaluronan and proteoglycan link protein 1)
- GREM2 (gremlin 2, DAN family BMP antagonist)
- EBF3 (EBF transcription factor 3)
- TBX5 (T-box transcription factor 5)
- HTR2A (5-hydroxytryptamine receptor 2A)
- MYH2 (myosin heavy chain 2)
- SLC4A4 (solute carrier family 4 member 4)
- RCN3 (reticulocalbin 3)
- RECK (reversion inducing cysteine rich protein with kazal motifs)
- EMILIN1 (elastin microfibril interfacer 1)
- PENK (proenkephalin)
- PODN (podocan)
- ADAMTSL1 (ADAMTS like 1)
- ASPN (asporin)
- LRRC15 (leucine rich repeat containing 15)
- CCIN (calicin)
- FIBIN (fin bud initiation factor homolog)
- FGF7 (fibroblast growth factor 7)
- CD248 (CD248 molecule)
- PRRX1 (paired related homeobox 1)
- ZFPM2 (zinc finger protein, FOG family member 2)
- OSR1 (odd-skipped related transcription factor 1)
- HAS2 (hyaluronan synthase 2)
- SGCD (sarcoglycan delta)
- TWIST2 (twist family bHLH transcription factor 2)
- TMEM119 (transmembrane protein 119)
- BMPER (BMP binding endothelial regulator)
- LTBP2 (latent transforming growth factor beta binding protein 2)
- CRLF1 (cytokine receptor like factor 1)
- SGCG (sarcoglycan gamma)
- EN1 (engrailed homeobox 1)
- LRP1 (LDL receptor related protein 1)
- ABCC9 (ATP binding cassette subfamily C member 9)
- CTSK (cathepsin K)
- PTGIS (prostaglandin I2 synthase)
- OLFML2B (olfactomedin like 2B)
- TNS1 (tensin 1)
- PLAC9 (placenta associated 9)
- HTR1F (5-hydroxytryptamine receptor 1F)
- SFRP4 (secreted frizzled related protein 4)
- KRTAP4-12 (keratin associated protein 4-12)
- XG (Xg glycoprotein (Xg blood group))
- LDB2 (LIM domain binding 2)
- KRTAP1-5 (keratin associated protein 1-5)
- LOC100132987
- PDE7B (phosphodiesterase 7B)
- HSPB6 (heat shock protein family B (small) member 6)
